# S-adenosylmethionine-dependent methyltransferase activity (GO:0008757)

Organism: Caenorhabditis elegans
Source: WormEnrichr library Coexpression Predicted GO Molecular Function 2018
Set type: genes predicted for the term from their co-expression with genes already linked to it

Genes (127):
- acl-1 (Putative 1-acyl-sn-glycerol-3-phosphate acyltransferase acl-1)
- agt-1 (Methylated-DNA--protein-cysteine methyltransferase)
- aqp-9 (Aquaporin)
- arx-5 (putative actin-related protein 2/3 complex subunit 3)
- arx-7 (Actin-related protein 2/3 complex subunit 5)
- B0336.13 (Transcription initiation factor IIA small chain homolog)
- best-4 (Bestrophin homolog)
- best-5 (Bestrophin homolog 5)
- best-8 (Bestrophin homolog)
- C01G10.7 (Citramalyl-CoA lyase, mitochondrial)
- C25G4.2 (Esterase C25G4.2)
- C26B9.5 (Serine protease K12H4.7)
- C47G2.3 (Mitochondrial import inner membrane translocase subunit tim-22)
- ceeh-1 (Epoxide hydrolase 1)
- cka-2 (Choline kinase A2)
- comt-3 (Catechol O-methyltransferase domain-containing protein 1)
- comt-5 (O-methyltransferase)
- coq-3 (Ubiquinone biosynthesis O-methyltransferase, mitochondrial)
- cri-2 (Putative metalloproteinase inhibitor tag-225)
- crn-7 (Cell-death-related nuclease 7)
- csn-5 (COP9 signalosome complex subunit 5)
- cyn-1 (Peptidyl-prolyl cis-trans isomerase 1)
- cyn-13 (Peptidyl-prolyl cis-trans isomerase;Peptidyl-prolyl cis-trans isomerase E)
- cyn-3 (Peptidyl-prolyl cis-trans isomerase 3)
- cyp-33C6 (CYtochrome P450 family)
- ddx-35 (putative ATP-dependent RNA helicase DHX35 homolog)
- djr-1.1 (Glutathione-independent glyoxalase DJR-1.1)
- dxbp-1 (DNA/RNA-binding protein Kin17 WH-like domain-containing protein)
- ech-7 (putative enoyl-CoA hydratase, mitochondrial)
- eif-6 (Eukaryotic translation initiation factor 6)
- F07A11.5 (Ribokinase)
- F26D11.1 (Gluconokinase)
- F35H10.5 (Centromere protein X)
- F37F2.2 (putative signal recognition particle 19 kDa protein)
- F41E7.2 (Cation/H+ exchanger transmembrane domain-containing protein)
- F56C11.3 (Sulfhydryl oxidase)
- fat-5 (Delta(9)-fatty-acid desaturase fat-5)
- ftn-1 (Ferritin)
- gst-20 (glutathione transferase)
- gtf-2H4 (General transcription factor IIH subunit 4)
- hda-10 (Histone deacetylase domain-containing protein)
- hda-11 (Histone deacetylase 11)
- hpo-18 (ATP synthase subunit epsilon, mitochondrial)
- ife-2 (Eukaryotic translation initiation factor 4E-2)
- ife-5 (Eukaryotic translation initiation factor 4E-5)
- lsm-4 (putative U6 snRNA-associated Sm-like protein LSm4)
- lsm-5 (U6 snRNA-associated Sm-like protein LSm5)
- lsm-7 (U6 snRNA-associated Sm-like protein LSm7)
- M02B7.2 (Exonuclease domain-containing protein)
- mai-2 (ATPase inhibitor mai-2, mitochondrial)
- mboa-6 (Lysophospholipid acyltransferase 5)
- mdt-9 (Guanine nucleotide exchange factor MSS4)
- moc-6 (Molybdopterin synthase sulfur carrier subunit)
- mpc-2 (putative mitochondrial pyruvate carrier 2)
- mpk-2 (Mitogen-activated protein kinase)
- mrpl-18 (Large ribosomal subunit protein uL18m)
- mtl-1 (Metallothionein-1)
- mtq-2 (Methyltransferase HEMK2)
- nape-1 (N-acyl-phosphatidylethanolamine-hydrolyzing phospholipase D 1)
- nhx-1 (Sodium/hydrogen exchanger)
- nlp-12 (Neuropeptide-Like Protein)
- nlp-29 (QWGYGGY-amide)
- nxt-1 (NTF2-related export protein)
- pelo-1 (Protein pelota homolog)
- plpp-1.2 (Phosphatidic acid phosphatase type 2/haloperoxidase domain-containing protein;Phospholipid phosphatase homolog 1.2 homolog)
- pnc-1 (nicotinamidase)
- popl-4 (Ribonuclease P protein subunit p29)
- psf-2 (putative DNA replication complex GINS protein PSF2)
- pus-1 (Pseudouridylate synthase 1 homolog;tRNA pseudouridine synthase)
- pvf-1 (Platelet-derived growth factor (PDGF) family profile domain-containing protein)
- qdpr-1 (Dihydropteridine reductase)
- R02D3.8 (Exonuclease domain-containing protein)
- R06C1.4 (RRM domain-containing protein)
- R07E4.3 (Cytochrome b-c1 complex subunit 8)
- R09F10.1 (Papain family cysteine protease)
- R12E2.13 (MIR domain-containing protein)
- rab-19 (Ras-related protein Rab-43)
- rab-35 (Ras-related protein Rab-35)
- rab-39 (Ras-related protein rab-39)
- rib-1 (Exostosin-1 homolog)
- rnf-113 (putative E3 ubiquitin-protein ligase rnf113)
- rpb-11 (putative DNA-directed RNA polymerase II subunit RPB11)
- rpc-11 (DNA-directed RNA polymerase subunit;TFIIS-type domain-containing protein)
- rpl-23 (Large ribosomal subunit protein uL14)
- rpl-37.1 (Ribosomal protein L37)
- rpl-37.2 (Large ribosomal subunit protein eL37)
- rps-29 (Small ribosomal subunit protein uS14)
- rsp-5 (putative splicing factor, arginine/serine-rich 5)
- sdhd-1 (Putative succinate dehydrogenase)
- sek-6 (mitogen-activated protein kinase kinase)
- set-29 (SET domain-containing protein)
- snr-3 (Sm domain-containing protein;putative small nuclear ribonucleoprotein Sm D1)
- snr-5 (putative small nuclear ribonucleoprotein F)
- sod-1 (Superoxide dismutase)
- spp-1 (Saposin B-type domain-containing protein)
- sra-14 (G protein-coupled receptor)
- srp-1 (Serpin domain-containing protein)
- srp-2 (Serpin domain-containing protein)
- srp-3 (Serpin domain-containing protein)
- sup-9 (Two pore potassium channel protein sup-9)
- T02H6.11 (Cytochrome b-c1 complex subunit 7)
- T09F3.5 (RNase H type-1 domain-containing protein)
- taf-6.1 (TAF (TBP-associated transcription factor) family;TAF6 C-terminal HEAT repeat domain-containing protein;Transcription initiation factor TFIID subunit 6)
- tag-96 (GHMP kinase C-terminal domain-containing protein;Galactokinase)
- tipn-1 (Protein TIPIN homolog)
- tli-1 (CUE domain-containing protein)
- tomm-20 (Mitochondrial import receptor subunit TOM20 homolog)
- trx-4 (Thioredoxin)
- tut-1 (Cytoplasmic tRNA 2-thiolation protein 1)
- twk-10 (Potassium channel domain-containing protein)
- twk-33 (Potassium channel domain-containing protein)
- twk-36 (Potassium channel domain-containing protein)
- twk-42 (Potassium channel domain-containing protein)
- ubc-14 (Ubiquitin-conjugating enzyme E2 G2)
- ubc-19 (UBC core domain-containing protein)
- W02B12.1 (Lipase_GDSL domain-containing protein)
- Y105C5A.24 (Protein kinase domain-containing protein)
- Y19D2B.1 (Tubulin_C domain-containing protein)
- Y39G8B.1 (NADP-dependent oxidoreductase domain-containing protein)
- Y49F6B.9 (RBR-type E3 ubiquitin transferase)
- Y53G8AR.8 (ATP synthase subunit s-like protein)
- Y71H2AM.12 (Ras-related protein Rab-18)
- Y9C9A.16 (Sulfide:quinone oxidoreductase, mitochondrial)
- zipt-2.2 (Zinc transporter ZIP3)
- ZK550.6 (putative phytanoyl-CoA dioxygenase)
- ZK632.12 (uncharacterized protein)
- znf-593 (Zinc finger protein 593 homolog)
